Organism: Caenorhabditis elegans
Source: WormBase anatomy annotations

Genes expressed here (3):
- egl-1 (Programmed cell death activator egl-1): WBPaper00027049
- mab-5 (Homeobox protein mab-5): WBPaper00001798
- pag-3 (Zinc finger protein GFI1 homolog pag-3): WBPaper00005229

Structure: P11.aap
post-embryonic cell of pedigree P11.aap
Identifier: WBbt:0007228
Parent terms: is a post-embryonic cell
